# negative regulation of lipid kinase activity

Organism: Homo sapiens
Source: Harmonizome dataset GO Biological Process Annotations 2023
Set type: biological process
Association: gene-biological process associations from curated gene annotations
Measurement: association by literature curation

Any process that decreases the frequency, rate or extent of lipid kinase activity, the catalysis of the transfer of a phosphate group, usually from ATP, to a simple or complex lipid. (Gene Ontology, GO_0090219)

Genes (8):
DAB2IP, PIK3IP1, PIP4K2A, PIP4K2B, PIP4K2C, PPP2R5A, RUBCN, WASHC1

Link: http://amigo.geneontology.org/amigo/term/GO_0090219
